inhibitory MHC class I receptor activity (GO:0032396)
Mus musculus, miEAA, GO Annotations indirect mature

microRNAs (10):
- mmu-miR-467g
- mmu-miR-466d-3p
- mmu-miR-467f
- mmu-miR-669f-3p
- mmu-miR-297b-3p
- mmu-miR-466a-3p
- mmu-miR-669m-3p
- mmu-miR-466e-3p
- mmu-miR-323-3p
- mmu-miR-466n-3p
